Organism: Mus musculus
Source: Gene Ontology annotations
Aspect: biological process
Evidence codes: IDA direct assay

Genes annotated directly (2):
- Ate1 (arginyltransferase 1): acts upstream of or within, IDA PMID:16002466
- Liat1 (ligand of ATE1): involved in, IDA PMID:25369936

GO term: protein arginylation
The conjugation of arginine to the N-terminal aspartate or glutamate of a protein; required for the degradation of the protein via the ubiquitin pathway.
Identifier: GO:0016598
Synonyms: protein amino acid arginylation
Parent terms: is a protein modification process; part of ubiquitin-dependent protein catabolic process
